Organism: Xenopus laevis
Source: Gene Ontology annotations
Aspect: cellular component
Evidence codes: IEA electronic annotation; ISS sequence or structural similarity

Genes annotated directly (3):
- znf703.L (zinc finger protein 703 L homeolog): located in, ISS
- pola1.S (polymerase (DNA directed), alpha 1, catalytic subunit S homeolog): located in, ISS
- znf703.S (zinc finger protein 703 S homeolog): located in, ISS

Genes annotated directly: located in, IEA (27):
cfl1.L, cfl1.S, cfl2.L, cfl2.S, dgkq.S, ercc8.S, fign.L, fign.S, fignl2.S, gmcl1.L, hat1.L, hnrnpu.L, hnrnpu.S, krt8.L, krt8.S, lmna.L, lmnb1.S, lmnb2.L, lmnb3.L, maea.L, maea.S, ogg1.L, prpf40a.L, prpf40a.S, prpf40b.L,
prpf40b.S, rad21.L

GO term: nuclear matrix
A dynamic, proteinaceous framework within the nucleus of eukaryotic cells, composed of proteins and RNA, that provides structural support for chromatin organization, gene regulation, and nuclear processes.
Identifier: GO:0016363
Synonyms: nucleoskeleton
Parent terms: is a cellular anatomical structure; part of nuclear lumen
